Organism: Mus musculus
Source: Gene Ontology annotations
Aspect: biological process
Evidence codes: IBA biological aspect of ancestor; IEA electronic annotation; IMP mutant phenotype; ISO sequence orthology

Genes annotated directly (3):
- Hip1 (huntingtin interacting protein 1): involved in, IBA; IEA; ISO
- Hip1r (huntingtin interacting protein 1 related): involved in, IBA; IEA; ISO
- Src (src proto-oncogene, non-receptor tyrosine kinase): acts upstream of or within, IMP PMID:23651497

GO term: positive regulation of platelet-derived growth factor receptor-beta signaling pathway
Any process that activates or increases the frequency, rate or extent of platelet-derived growth factor receptor-beta signaling pathway.
Identifier: GO:2000588
Synonyms: positive regulation of betaPDGF receptor signaling pathway; positive regulation of PDGF receptor-beta signaling pathway; positive regulation of PDGFR-beta signaling pathway; positive regulation of platelet-derived growth factor receptor-beta signalling pathway
Parent terms: is a positive regulation of platelet-derived growth factor receptor signaling pathway; is a regulation of platelet-derived growth factor receptor-beta signaling pathway
Regulates: positively regulates platelet-derived growth factor receptor-beta signaling pathway
